# Cd47

Organism: Mus musculus
Source: miEAA, miRTarBase mature

microRNAs (4):
- mmu-miR-3074-1-3p
- mmu-miR-669a-3p
- mmu-miR-669o-3p
- mmu-miR-669a-3-3p
